Ciliated ependymal, Striatal
Mus musculus, singleCellBase

Papers: Cell Type-Specific Transcriptomics Reveals that Mutant Huntingtin Leads to Mitochondrial RNA Release and Neuronal Innate Immune Activation
Tissue: Striatal

Markers, PMID 32681824 (1):
Hydin
